Organism: Homo sapiens
Source: ChEA3 tissue library, adipose
Content: genes co-expressed with the factor in samples of this tissue

Co-expressed genes (300):
GPR22, CCDC144CP, RTEL1P1, KICS2, KPNB1, MED12L, XKR6, RALYL, PLCE1, RP11-503N18.5, PCDHA5, PPARA, USP49, AIPL1, GAD2, CNGB1, PRLHR, CAMK2B, CA13, CACNG2, AP000925.2, SLC17A8, YWHAQP5, NINL, TLR10,
GPR135, LIPH, TVP23A, CREG2, EPPK1, MYO9A, TEX21P, RP11-617J18.1, GAREM1, GCNT4, BMPR1AP1, EFCAB3, IL5RA, SLC38A11, TMPRSS3, EEF1A1P14, STX1B, CYP1A2, KCNJ2, CES3, CYP4F3, RP11-229P13.2, ZNF570, NT5DC3, OCLN,
ONECUT2, TBX5, TRIM41, SIM2, TFAP2C, PAX1, AMER3, NPAS3, FOXL2NB, RP11-583F2.1, AC073065.3, SNX27, ANKS1B, ZDHHC2, ABHD18, MMS22L, DLX6, RUNX3, AC000367.1, MOGAT3, AC073055.2, ADH6, ST7L, PRRG3, CTSLP2,
ACSL6, FAM110B, RP5-994D16.11, SYT5, CARMIL1, SYT14, PHIP, HEPACAM, CPEB1, OSBPL6, EYA1, ZNF100, APOBEC3D, SKIDA1, SLC3A1, RICTOR, KLHL8, SLC35E2A, SLC35F1, AHDC1, ASB15, H4C15, CEP41, PDE6B, CNTLN,
ACVR2A, HINFP, FANK1, PAX6, CCDC18, LRRC69, LRRC4C, PXMP4, CTD-2369P2.10, RP11-480O10.2, ERVMER34-1, GABBR2, WDR43, ANO5, TGIF2, APBA1, EXPH5, TOX4, B3GNT7, RAB21, AMMECR1, RP11-350G24.2, PDZD7, P2RX4, GINS4,
AL513523.1, AL513523.2, KAT7, PIAS2, PLEKHA3, PDZD8, IFT56, HS3ST2, RND2, WDR31, SLC41A2, NUDT6, KRABD5, NPFFR1, CCNI2, TRNT1, RAP2C, PAX5, ARID3A, FBXL17, RP11-334E6.2, DNMT3A, SCYL3, CDH7, RAD52,
CSMD1, DAPP1, COG7, TBR1, KLHL7, IFT88, COMMD4, ZNF268, RPS2P45, ERCC4, CENPQ, KIAA1210, SPATA17, RP11-93O17.2, RIPPLY3, SLC14A1, RP11-473P24.2, PITX1, BMPR1B, FAM234B, SENP5, CELF4, CHIC2, PCNX2, MPZL3,
NHLRC2, EGLN3, PCDHGA10, DSTYK, SRGAP1, LLNLF-187D8.1, ZNF527, SRSF6, TMEM144, HMGN1P14, PAN3, PCDHB9, MARVELD3, SRCIN1, NRXN3, ANK3, GRM3, REEP1, TET2, SHOX, NCALD, PYGO1, CNKSR2, GNAZ, RP11-628J14.1,
ZNF578, KBTBD7, CD226, ZNF836, SLITRK5, TNFSF13B, ZNF284, PAK3, PDE10A, SLC1A6, RPS3AP46, SCN3B, GJD2, NMD3, PTS, CNR2, HAUS3, CDKAL1, PDGFA, MTTP, RIC3, Z97634.3, KSR2, LDB3, NAALADL2,
UBTFL9, BTBD7P1, RAD51C, HDAC9, RBM43, ZNF584, HACE1, ZNF568, OTUD7B, ZBTB20, TNFRSF13C, PIK3C3, GPR35, S100PBP, CDH15, HAUS5, RP4-569D19.5, SMG1P7, DDX52, IREB2, SHC4, KXD1, WDR36, ZNF66, ZNF286B,
EIF5A2, ZNF70, RBM41, DENND4A, EFCAB11, SHANK2, SNAPC3, ATP1B2, COA6, RFC3, RPS7P4, SPATA4, SENP2, CHST5, PCDHB1, KCNJ5, GDPGP1, SLC15A1, SUZ12P1, HOXA5, PIGR, MRPS23, PCSK6, TTLL5, MS4A10,
AFMID, CEP97, SERTAD4, MIGA1, TTC7B, PHF14, HNF1B, FAM76A, PATJ, METTL9, INTS6, SPPL2A, TRIM38, SH2D4A, ZNG1E, PIGX, FOXP2, RAB12, KAT8, MEMO1, MALT1, TIAL1, GDAP2, GRIN2A, RSRC1

Transcription factor: ZNF678 (zinc finger protein 678)
